Transcription factor: Ctcfl (CCCTC-binding factor like) (part 1 of 3)
Species: Mus musculus
Database: TFLink, small- and large-scale evidence

Targets (9526):
Ttyh1, Mrc2, Zfp438, Exosc4, Ildr2, Vangl2, Pgam5, Tm6sf2, Pxylp1, Acyp1, Wtap, Fbrsl1, Rwdd4a, Polr1g, Prkcd, Hs3st3a1, Mrps18b, E2f4, Ncald, Nfic, Slc8b1, Hnrnpul1, Rai14, Hprt1, Tmem141,
Sh3kbp1, Ddx31, Cyp2u1, Vps37d, Efhd1, Zbtb18, Cpne9, Ndufb6, Mysm1, Ptcd2, Fam220a, Cep295, Plppr1, Them6, Dlx4, Foxc1, Lnx2, Arl8b, Myrip, Lingo1, Ubtd2, Nbn, Pin1, Zfp219, Trim9,
Peli2, Rapgef4, Zfp574, Optc, Tmem164, Commd7, Dlec1, Nfkbiz, Ctsl, Elfn2, Cbx6, Mbp, Inava, Calm1, Med12l, Zc3h15, Kctd7, Polrmt, Edc3, Hdac7, Pno1, Dcun1d5, Pmaip1, Adcyap1r1, Vwa5b2,
Ripk2, Insm1, Mcph1, Lrp2bp, Cyp20a1, Coa5, Bcl9l, Hspa4, Wdr44, Hspbap1, Klhl12, Pus7, Pelo, Creb1, Ankmy1, Prr29, Aig1, Gfi1b, Usp9x, Suz12, Gm17087, Eci1, Rtf2, Sema5a, Dnajc5b,
Kank3, Usp20, Mcl1, Rpain, Col23a1, Cmss1, Hmces, Chl1, Nit1, Klhl25, Flna, Dtl, Pbx2, Zkscan8, Snrk, Pdcd4, Sertad4, Stx2, Qdpr, Duxf4, Arfgap2, Pum2, Cops6, Tox2, Sack1d,
Whr1, Xndc1, Slc38a4, Kctd19, Ccn1, Cacnb2, Csrnp3, Mtarc2, Rem2, Gmfg, Comt, Tmem120b, Pgm5, Mrto4, Vapb, Chst10, Efr3b, Nek11, Setbp1, Sgtb, Col24a1, Foxe3, Zfp560, Ralgps2, Lamtor1,
Nhs, Aldh9a1, Gins1, Tdp1, Atp11a, Sertad3, Zfand3, Ptbp3, Ireb2, Ccnl2, Sema3d, Ldlrap1, Prkdc, Znrd2, Lclat1, Miga2, Meioc, Nabp2, Capn2, Arhgap26, Zeb1, Gcc2, Creb3l4, Tnks, Shisa7,
Tsn, Meiob, Barx2, Cys1, Pcbp1, Sgk1, Pitpnm1, Cdc20b, Oaz1, Noc3l, Spryd4, Pdgfd, Cdnf, Cdc42ep2, Nme3, Trp53bp2, Qrich1, Acly, Med1, Gm10645, Aire, Galnt16, Letmd1, Sema4c, Dcst1,
Pif1, Itgb3bp, Edil3, Ptpn21, Gm28051, Cers6, Usp28, Tbx19, Afg1l, Mindy1, Prkaca, Enpp5, Ube2k, Cep152, Gna14, Ncmap, Vegfb, Paxbp1, Rprd1a, Cdkn2c, Sstr2, Gng5, Zfp598, Mga, Trp53bp1,
Eif2ak1, Ptger4, Gm28043, Acp5, Plpbp, Dhrs7, Cntln, Dmrtc2, Agbl5, Dock7, Ercc6l2, Khdrbs1, Pdp1, Noazfp, Dcaf6, Gatd1, Paqr9, Frg2f1, Sec61a1, Arhgef10l, Togaram1, Srp72, Mrpl45, Slc16a3, Rimkla,
Zfp36l1, Col9a3, Odad4, Mmp9, Lrch4, Abca1, Prelid1, Sdf4, Dgkh, Dnhd1, Scaf4, Rpl23a, Casp8ap2, Dusp1, Alkbh2, Nrn1, Fbxl5, Zfp518b, Slc6a6, Bltp1, Scaf11, Bcdin3d, Dram2, Vps4a, Nipsnap2,
Gdf1, 4933427D14Rik, Tpd52l1, Rab40b, Nmt2, Anp32a, Pou2f1, Bloc1s1, Wdr19, Canx, Marchf2, Ptpa, Cdip1, Fam120a, Myd88, Kctd10, Sec61a2, Ciz1, Slc35f3, Ndnf, Gdi1, Cep131, Lemd2, Dnpep, Mis18bp1,
E2f8, Snx7, Rnf157, Tsfm, Lamtor4, Pgm3, Glul, Gid8, Mrm2, Banf1, Rpl13a, Hcfc2, Mapkbp1, Hes2, Msantd3, Ccdc92, Ppfia1, Slc25a35, Lipa, Xrcc3, Dhx36, Ddx6, Tmem38a, Gpsm1, Nbeal1,
Bnip3, Prss38, Rasl12, Gm10643, Dnah7a, Fbxw5, Arhgap27, Zfp568, Qki, Usp40, Arl4c, Sycp3, Cabp7, Mab21l2, Zfp326, Erh, Psrc1, Ifitm10, Sfxn2, Nxpe3, Rfx1, Ociad1, Zfp105, Fam53b, Fam174c,
Smpd3, Eif6, Msh6, Cacna2d2, Med14, Dcaf8, Poll, Btbd9, Rtn3, Vps26a, Zfp408, Ift52, Ralbp1, Ran, Prr22, Usp10, Arl10, Pex6, Mzf1, Pask, Taf4, P2ry2, Nphp4, Nedd8, Adam22,
Usp25, Zfp30, Prkrip1, Fzd6, Cdc27, Cenpw, Numb, Kmt5b, Ptp4a2, Socs1, Ttc28, Smurf2, Rarg, Zfp653, Tbc1d31, Apc, Cog2, Dlg5, Rptor, Pxn, Polr3f, Gm10720, Zfp358, Lrrc9, Ptpn23,
Cnnm4, Metap1, Rrm2b, Aldh3b1, Anks1b, Phactr4, Axdnd1, Cd24a, Wnk2, Rnf214, Izumo1, Neurl4, Dars2, Clu, Rflna, Tubb2a, Micos13, Cxcl3, Dtnbp1, Mcur1, Cngb3, Trim2, Cxxc1, Mrpl51, Lrfn4,
Tmem200b, Mta1, Mbnl1, Atrip, Mkx, Nol4, Tm4sf5, Garnl3, Rpl35, Map4k3, Zbtb39, Ostm1, Xtbd1, Prickle4, Zmat1, Arv1, Map7d1, Nexn, Tmprss12, Hivep2, Epb41l4a, Ift172, B4galt2, Tubgcp4, Dlat,
Mib1, Rnft2, Nsd3, Slco5a1, Zfand2a, Shcbp1, Cep112, Abhd17b, Rfng, Pkp4, Sdc1, Prkce, Tubd1, Slc25a10, Zbtb40, Ipo9, Stpg4, Zfyve21, Cers2, Galnt9, Lhx9, Nos1ap, Zfp521, Pax7, Gripap1,
Arhgef7, Ak6, Appl2, Wnk4, Lbh, Tmcc3, Chsy1, Gm2237, Lrrc47, Abhd6, Mall, Mettl8, Gadd45a, Rhoj, Fgf16, Ovca2, Cdon, Fads6, Sbno2, Sac3d1, Tsga10, Taf5l, Ciart, Scrt1, Top3b,
Slc4a3, Sema3c, Dpy19l2, Hddc3, Tmem217, Panx2, Zcchc17, Cyb561d2, Rngtt, Ano1, Ascl1, Ptpn6, Bloc1s5, Cnot1, Ammecr1, Trip10, R3hdm2, Med30, Cert1, Gata3os, Pacrgl, Lmbrd2, Mier2, Ppif, Rims2,
Ppp1r10, Pcdhga3, Dlg1, Slc60a1, Nap1l4, Mad2l2, Pafah1b2, Mucl3, Ctdnep1, Arhgap12, St6galnac4, Cacng1, Vdac2, Ssbp1, Rdh10, 1700056E22Rik, Mocs3, Ssbp3, Tmem63b, Cops9, Uck2, Wdr45, Tex101, Fmc1, Gcfc2,
Pcx, Tbpl1, Yars1, Mief1, Espnl, Eif2s2, Chrdl1, Rnf111, Cdiptos, Plekhb2, Neurl1b, Pttg1, Asb13, Gins3, Fyn, Vezf1, Vps37c, Prdm11, Plin5, Kctd18, Ppp6r1, Glt8d1, Clmn, Akirin1, Gbx1,
Zc3h12c, Top3a, Mprip, Coprs, Ccdc91, Ass1, Map4k5, Gpld1, Cemip2, Zfp362, Prdm4, Pdgfra, Zfp62, Pld2, Rab23, Mtf1, Drc4, Slc7a6os, Palb2, St6galnac6, Pigo, Gatad2a, Cox15, Atp5f1d, Whrn,
Kdsr, Dhodh, Dcun1d1, Fam171a2, Dnajb3, Grhl1, Atxn2l, Tmub2, Ccl25, Ube2e1, Pou2f2, Kif11, E230025N22Rik, Acsf3, Mlxip, Mospd3, Inpp5k, Esco1, Mars1, Nmrk1, Aktip, Bpifa1, Hsf1, Vps16, Klf10,
Gmnn, Aurkc, Zfp839, Raf1, Stk4, Cacna1c, Ints2, Ptcra, Fance, Lyrm7, Tfap4, Arpc5l, Ccdc124, Cmah, Defb36, Ate1, Isoc2a, Emc6, Ttll11, Zfp696, Ubc, Adi1, Vipr1, Flii, Ccdc6,
Spats2l, Srsf1, Tmem168, Gtf2h2, Exoc2, Prdx2, Klhl28, Tfcp2l1, Ccdc9b, Dgkd, Zfp69, Tdrd12, Rbbp6, Cnot7, Opa3, Acaca, Sorcs1, Ell, Slc25a51, Nfia, Kansl2, Lyrm4, Wdr70, Cog8, Stk38,
Ccng2, Bmp2, Adra1d, Clip1, Ubac1, Spag4, Atp6v0e2, Mt-Cyb, Dock8, Srebf1, Nrarp, Hnrnpd, Phrf1, Drc12, Ndufs6, Tm7sf2, Tmem220, Foxn4, Pde5a, Tceanc, Abitram, Ogdh, Phldb1, Irx1, Dph3,
Ngly1, Ash1l, Pttg1ip, Zfp113, Kpna7, Pitpnb, Lrrc8a, Fbxo30, Nfil3, Trim39, Thada, Dcp1a, Ncstn, Cyp7b1, Phka1, Arhgap31, Or10ah1-ps1, Fbh1, Usp32, Hsbp1, Mcm7, Lrrc59, Vps29, Ubiad1, Cxxc5,
Rundc3b, Mycbp, Adrm1, Arhgap21, Zfp579, Gm10719, Ece1, Efnb2, Vamp8, Zfp280c, Fam222a, Dcaf11, Snca, Cul7, Prss23, Zscan25, Il6, Znhit1, Trmu, Epha1, Bag6, Aldoc, Rybp, Slc22a4, Trap1,
Snx13, Gprc5b, Dusp11, Arpc5, Ppcs, Fip1l1, Rhou, Spns2, Myo7a, Gas7, Gabrd, Emc9, Rhbdd1, Itpkb, Arhgap19, Tpd52, Uqcc1, Nalf2, Asap1, Rdx, Prpf4b, Pcdhac1, Klf2, Oat, Rpl6,
Cdv3, BC016579, Katnal2, Rbm45, Cped1, Prr5, Eif1ad, She, Ergic1, Tmem87b, Hdac11, Mmp23, Rfc5, Jmjd4, Rsph6a, Kcnip2, Stau1, Cisd2, Nle1, Il7, Aqr, Snx19, Zfp758, Ralgapa2, Tmem117,
Cuedc1, Glipr2, Ifitm5, Ttc39d, Elp1, Ttc21b, Dbt, Prob1, Zdhhc7, Chad, Ip6k1, Tmem35b, Layn, Tmem25, Plekha1, Pfdn4, Fmr1, Spcs3, Phka2, Fosb, Zbed4, Ucp2, Dmap1, Ddx4, Lrrc75a,
Cbln4, Zfp746, Klf15, Pax5, Plekhm2, Hspb2, Twist1, Galnt15, Adgrb2, Tmem135, Armc9, Pam, Zfp871, Gpr156, Lypd1, Gng12, Runx2, Mertk, Zfp414, Itk, Rit1, Atf6b, Apeh, Slc16a9, Yeats2,
Fahd1, Rfxap, Sos2, Mrps33, Stoml1, Mesd, Sars2, Crhr1, Gm5134, Plekha4, Gpr137c, Cdkn1c, Chek1, Pnrc1, Ccnyl1, Pdxp, Fam135b, Ift57, Maf1, Pipox, Git2, Apbb2, Poglut3, Slc27a2, Arl6,
N4bp2, Foxn2, Gtf2ird1, Echdc1, Tagln2, Drc8, Gramd2b, Tcea3, Mthfd2l, Zc3h8, Sdad1, Arg2, Tpcn1, Specc1, Trps1, Aamp, Rpl27, Fads3, Stox1, Chrdl2, Prkag1, Syt5, Mroh6, Zfp646, Stk33,
Srpra, Pkd1l1, Rpn2, Gm10941, Pawr, Arap2, Uba5, Lipt2, Trim37, Hadhb, Bckdhb, Rapgef3, Amigo2, Fbxl19, Dyrk1a, Cep57, Mrpl18, Thoc3, Krt24, Phlda2, Purg, Spag16, Tpm3, Map3k10, Ap2a2,
Atp8a2, Urgcp, Cdc25a, Mfap3, Marchf6, Phf21b, Tada2b, Vps9d1, Vrk1, Vhl, Cabp4, Maged2, Lama3, Cpe, Tsc22d4, Amfr, Sst, Diaph3, Mlec, Btaf1, Scaf1, Bcat2, Mpped1, Zc3h4, Sipa1,
Sdr9c7, Mettl25, Slc9c1, Sumf2, Mpv17l, Nt5m, Tbc1d20, Elavl2, Tmtc4, Acox3, Lig3, Abcd4, Acot9, Lsm14b, Wdr31, Spire2, Cacna1h, Mcfd2, Ube2o, Tert, Gpd1l, Plin2, Vcf1, Aunip, Mrm3,
Spock1, Ldha, Zfp524, Ankrd37, Dock5, Lmbrd1, Crem, Prkaa1, Sesn2, Lpar1, Kcng2, Nt5e, Pigb, Med9, A730049H05Rik, Snx6, Pts, Pgr, Ccndbp1, Prickle2, Zfp398, Mcf2l, Brcc3, Cd86, Yes1,
Tm2d3, Fem1b, Nedd4l, Pla2r1, Pkmyt1, Dnajc15, Ebf1, Tpx2, Tmem106c, Crb2, Fbxo17, Wnt7b, Wasl, Entpd1, Zfp248, Atl1, D130043K22Rik, Mctp1, Apba1, Banp, Cyb5b, Elmo1, Zfpm1, Unc93b1, Irf1,
Ctnnbip1, Kcnk9, Met, Nbr1, Fem1a, Ints10, Cox19, Nudcd3, Ninj1, Npy5r, Galnt4, Smad2, Sema3f, Asphd1, Med17, Ythdc1, Clptm1l, Kcnma1, Naa60, Samhd1, Usp27x, Supt20, Brd7, Slc16a6, Senp5,
Sft2d2, Cyb5r4, Rab24, Il6st, Guk1, Czib, Mob3b, Cenpk, Nbeal2, Rimklb, Ercc8, Thumpd3, Rhob, Dtd1, Bcl7b, Rara, Taf11, Pced1b, P4hb, Lin7b, Zfp316, Esd, Zbtb8a, Fn1, Mepce,
Nkain2, Cacybp, Nabp1, Elmo2, Vps8, Fkbp15, Tex30, Zfp385b, Ndrg1, Sumf1, Mical1, Cdk9, Rbfox2, Cep128, Eid1, Rbm4b, C1qtnf4, Nek4, Lgalsl, Relch, Gatad1, Crot, Slc60a2a, Mtcl2, Sephs1,
Zeb2, Piezo2, Blvra, Dnm2, Pdcd10, Parp14, Ssc4d, Mmp28, Dmc1, Arhgap1, Cux2, Hace1, Clk4, Sdc4, Amn1, Atf4, Gemin4, Rabggtb, Rps3, Rnase2a, Ttc9b, Ccdc138, Bst2, Anxa11, Ctxnd1,
Armc6, Rcbtb1, Pjvk, Tnfaip8l1, Ppm1j, Nub1, Nkiras1, Mob3c, Fam76b, Niban2, Smim1, Pcdhga7, Csnk1g1, Gm49342, Dnajb9, Cct6b, Pds5a, Pdzd4, Hormad1, Baz1b, Slc6a21, Ubxn2b, Cdc42se2, Aox3, Abhd14b,
Vps54, Coq8a, Alkbh7, Hexim2, Dcaf5, Mars2, Cnot12, Trmt112, Col6a2, Pafah1b3, Mettl17, Cib1, Rgs9, Mrps21, Irak2, Letm2, Polr2d, Dlk2, Tcf12, Tmem186, Lrrc46, Cdadc1, Tssk3, Tnpo3, Chd3,
Adamtsl2, Tdrd5, Fbxl3, Accs, Plxna1, Spcs1, Fbxl17, Plce1, Rab11fip2, Copb1, Fyttd1, Thap4, Stil, Ndufaf7, Lrfn2, Armc1, Ube2i, Thsd7a, Foxo3, Cd82, Acaa1a, Sec23ip, Atp5mc3, Zfp41, Rnf39,
Zfp2, Lrch2, Slc12a7, Sema6d, Arhgap39, Nol3, Rpusd4, Coil, Zfp346, Pabir1, Rps13, Ift38, Traf5, Camk2d, Ccdc117, Slc25a42, Rpl5, Cand1, Fam168b, Cst3, Prss21, Mttp, Madd, Itga2, Tbcb,
Tex264, Sumo2, Dnm1l, Actn1, Dnaja2, Eef1akmt2, Tmem263, Wdr81, Msl1, Uhrf1, Cbx4, Hscb, Surf2, Zfp382, Trappc1, Slit2, Rbks, Sf3a1, Emc1, Inpp5d, Bag4, Rfk, Lmtk2, Cxcl1, Aurkb,
Tgfbr2, Rnf20, Bcl2, Prr13, Spmap2, Vegfa, Ppp2r1a, Kalrn, Gm10447, Polr2m, Nemp2, Dbil5, Tfpt, Mknk2, Naa40, Spata31e2, Ddx52, Irx2, Usf1, Stam, Clcn3, Csde1, Man2b1, Rhno1, Bzw2,
Olig1, Actr3b, Fxr1, Fam72a, Il17b, Fam193b, Erc2, Tmed2, Wnt10b, Phc2, Agpat1, Sgsm2, Bfsp1, Usp8, Plekha2, Icmt, Nxph1, Wls, Cdc20, Ino80, Gm9945, Fam133b, Xpo1, Tmed4, Pls1,
Gstm6, Yae1d1, Ric8a, Stx5a, Tmc6, Jakmip1, Ccin, Ddx46, Ankra2, Cep250, Scn1b, Ppp4r3b, Camkmt, Itgb4, Gnas, Bcl2l1, Eid2, Plch2, Cacnb4, Atf2, Mea1, Rars1, Ylpm1, Zfp771, Mras,
Bmp8b, Gabbr1, H4c1, Adck5, Kansl3, Tcirg1, Smad7, Srd5a1, Dock4, Fbxo24, Tc2n, Rc3h1, Mios, Tcam1, Aldh1l1, Tada3, Tmem60, Ganc, Arpc1a, Prrc2b, Wsb2, P4ha2, Zbtb8os, G3bp1, Zfp318,
Pcnx1, Man2c1, Dazl, Gclm, Birc6, Trp53rkb, Ankrd12, Fbxl21, Smarcd2, Vil1, Idi1, Ppp2r5a, Ankle2, Ado, Sema6b, Adamtsl4, Tfrc, Slc27a1, Mtrex, Ndufaf5, Kif19a, Sdk2, Zfyve9, Ubxn6, Kif14,
P4ha1, Mbtd1, Ppp1r9a, Lpgat1, Slc9a5, Slc39a9, Rab3ip, Krt81, Actr3, Snrpd1, Pla2g6, Hmg20b, Spata32, Ptpra, Ybx1, Ube2c, Hikeshi, Cep19, Srxn1, 1810062G17Rik, Kdm4a, Lamp5, Aff1, Timm9, Celf2,
Mims1, Wrn, Ttc4, Psmc3, Meis1, Nhlrc2, Nme6, Plxnc1, Adh5, Spred2, Atp6ap1, Pcdhb15, A730015C16Rik, Cox7a2, Dusp16, Ankrd17, Rab30, Parn, Ramac, Fbxo43, Rnf4, Luc7l2, Mrpl49, Krcc1, Lig1,
Ptges3, Rmnd5a, Pmm1, Ube3a, Rps6ka4, Ccnc, Lrig2, Prpf38b, Prrc2c, Gcnt1, Dennd11, Bcl2l12, Cenpu, Rpl15, Gdpd1, Gmpr2, B3gnt8, Snip1, Nes, Fzd7, Zbtb48, Slc25a53, Gata3, Zfc3h1, Dennd1b,
Serinc2, Taz, Epc1, Bcl7c, Snapc1, Iqcc, Atp5if1, Chtf18, Ankrd50, Lsm11, Marchf11, Ankrd24, Rab12, Fuca2, Gfpt1, Chrac1, Calu, Farsa, Pus1, Klc2, Atxn10, Nefm, Mroh2a, Parp10, Tcaf2,
Cenpp, Pik3cd, Wdr41, Eapp, Prkar2b, Elp2, Chmp6, Dnajc4, Pgam1, Slc25a5, Erfe, Cfap100, Arid4a, Ppia, Ddit4, Cadm3, Rnf113a2, Rad9b, Epn2, Grpel2, Pigp, Ttll4, Alg14, Fhip2a, Ncbp3,
Ttc33, Xpo4, Slc27a3, Sec24c, Slc26a8, L3mbtl4, Gfra4, Larp7, Pitpnc1, Actb, Tfe3, Proca1, Cnbd2, Sfpq, 6330409D20Rik, Ccnd1, Stx4a, Kif15, Kctd21, Nemf, Lrrc10, Inafm2, Gab2, Nt5dc3, Prdm15,
Stx16, Zfp638, Spsb4, Zmynd11, Stx1a, 4931422A03Rik, Fryl, Tmprss2, Nacc1, Neurl1a, Cryzl1, Sike1, Pcca, Raet1e, Pnpla2, Tmem196, Adprh, Limd2, Srd5a3, Acadvl, Chd8, Ino80d, Des, Tmed3, Entr1,
Ggnbp2, Med18, Faxc, Idh2, Lgi1, Synm, Siah1a, Tent5d, Pnn, Nr3c2, Aurkaip1, Bptf, Mocs2, Nkd2, Pdxk, Cacna1a, Dusp5, Ttbk2, Ndufb3, Deaf1, Clk1, 5730522E02Rik, Dcxr, Eea1, Sntb1,
Stk26, Ost4, Dmtf1, Igsf3, Isoc1, Rplp0, Prkcq, Ca14, Ighv1-67, Gkap1, Gltp, Ezr, Kif13a, Zfp961, Abcg2, Pmpcb, Btg2, Wnt1, Tmbim1, Prss36, Nat8f1, Unc50, Sqle, Atp2a3, Esrra,
Hycc2, Zbtb38, Slc34a2, Lgals1, Svip, Dennd2a, Nkx6-1, Midn, Arl4a, Pafah2, Rab7, E2f5, Cct3, Arl4d, Fh1, Pdf, Rad17, 2810021J22Rik, Lysmd3, Bloc1s2, Cep290, Tent5b, Zfp229, Ldah, Wdr26,
Pitpnm2, Osbpl6, Prkar1a, Usp48, Arid3a, Vps35l, Rangap1, Cimap1d, Unc45b, Cdk16, Cep63, Sox13, Tbcel, Gm11992, Acbd3, Cplane2, Asph, Fam53c, Selenos, Eml3, Slco2a1, C8g, Samm50, Rfx2, Parp6,
Casz1, Zcwpw1, Pelp1, Kpna2, Enkd1, Nmd3, Efna2, Tlcd5, Zkscan16, Klk8, Wdr91, Ddt, Sgsm3, Tubgcp3, Irf2bp1, Stk40, Ptprf, Trhde, Znhit6, Sgms2, Desi2, Fbxo48, Vsir, Tbc1d19, Foxp1,
Nme2, Polg, Slc35d2, Ahctf1, Rps2, Mitf, Gm42791, Sh2d7, Tarbp1, Adora2b, St6gal1, Siah2, Pde4dip, Slc39a8, Cxcl14, Ankrd2, Trank1, Myg1, Lrrc4, Ppp1r15b, Zfp322a, Zfp706, H1f4, Pak4, Mrgpre,
Ogdhl, Ankdd1b, Syt2, Ccm2, Mapk4, Swt1, Dyrk2, Tmem9b, Ahrr, Lpar2, Ptms, Zfp663, Odf2l, Sgo1, Mef2b, Rad52, Slc12a5, Adamts2, Gm13278, Ubxn8, Zfp715, Mapk6, Ahdc1, Paqr3, Plekhm1,
Vmn1r53, Rcn1, Klhdc2, Ctbs, Arl6ip6, Sbno1, Tspyl3, Orc6, Rnf152, Kif20a, Psme4, Ccz1, Bnc1, Hacd1, Cpeb2, Zfp609, Cpsf2, Dohh, Spred3, Notch1, Rsad1, Klhl2, Slc2a4, Ebp, Arpc4,
Nek2, Iscu, Nr5a1, Ykt6, Zcchc8, Unc5cl, Ndufv3, Hbq1a, Dpp8, Snx30, Sun1, Lypd6, Sirpa, Atn1, Ube2d3, Ebpl, Stxbp2, Stard6, Ccdc71, Psme2, Cyp46a1, Spice1, Rnf14, Polr3c, Pptc7,
Epha5, Dcaf17, Rce1, Pnma3, Tmem243, Gdpgp1, Actl7a, Dhcr7, Tubb5, Ufm1, Cdc14b, Brca2, Prr12, Tff1, Zfp275, Itpr2, H2az2, B3galnt2, Kif1a, Hmgxb4, Eif3d, Bach2, Nuf2, Plxna4, Kcnh3,
Uap1, Rpa1, Lims2, Jph3, Dclk2, Dop1b, Tmeff2, Pag1, Srsf2, Thumpd2, Catsper2, Nek1, Rspo1, Med20, Ccnt2, Jph4, Ibtk, Epb41l1, Dcakd, Rpp14, Cyfip2, Nrdc, Wbp2, Fam110c, Gnb3,
Lmf1, Snai3, Akap8l, Htr6, Map4, Zfp213, Phf7, Nin, Polr2c, Dkk2, Cmtr1, Spdye4b, Zzz3, Pole4, Myo18a, Blcap, Zfp593os, Adat1, Vmn1r71, Pgrmc2, Nphs1, Cby1, Zfp959, Gngt2, Gm11168,
Ubxn2a, Ube2a, Rbm38, Magi1, Brms1, Ubxn11, Celsr1, Ssr3, Slc3a2, Alcam, Ubp1, Tmem131, Dzip1, Dpp10, Gng10, Slc19a1, Ypel3, Rhd, Uggt2, Stap2, Eif4g1, Mmd, Eloa, Meikin, Clcn6,
Prpsap1, Dnajc18, Rab40c, Hilpda, Tnfrsf9, Inhbb, Tor1aip1, Taf7l2, Plekhg4, Spatc1, Dhps, Egr1, Bdh1, Rgs19, Tpk1, Gjc1, Entpd7, Gm10722, Traf7, Ift80, Ankrd10, Stx6, Cct4, Sclt1, H3-3a,
Rnf43, Csgalnact2, Cabp2, Zmym5, Ctdspl, Cgrrf1, Gsn, Kpna3, Mapk7, Zc3h14, Ing5, Fbln7, Arpc1b, Clcn2, Hgfac, Chst2, Got1, Urb1, Asz1, Pxdc1, Elovl2, Efcab7, Ppm1h, Dalrd3, Itpka,
Mrps18c, Ggnbp1, Mms22l, Tirap, Slc68a2, Klhl18, Klhl21, Gpr160, Sh2b1, Dnttip1, Hnrnpl, Tcta, Uimc1, Tshz2, Ptgr3, Tm9sf2, Rsbn1, Slc43a2, Dexi, Lrrc36, Rps6kc1, Pdzd8, Gdf5, Ahcyl1, Pirt,
Abca2, Ndufaf6, Apoo, Zfp57, Sh3pxd2a, Klf16, Fyb2, Ubtd1, Myod1, Aph1b, Cnep1r1, Tppp3, Rbl1, Mbtps1, Bola1, Sorl1, Atg2a, Idua, Pgp, Filip1l, Mon1a, Gabarapl2, Sirt1, Ldlrad4, 2010109A12Rik,
Ccl22, Bmi1, Chd4, Dip2c, Stk36, Tyw1, Sem1, Elavl1, Per2, Retreg2, Cmtm8, Pgrmc1, Efna1, Topors, Cth, Ndufs7, Pkp2, Cdk17, Cfap36, Tesk2, Ntaq1, Chchd7, Npat, Bscl2, Helz,
Cdk6, Spata33, Agrn, Phyhipl, Gm29394, Cdca5, Tet1, Ckap5, Gtpbp10, Triap1, Nipbl, Rrp1, Asxl1, Zkscan2, Ddr1, Elapor1, Cobll1, Smarcc1, Bmpr1a, Safb, Lypla2, Ngef, Smim20, Fads1, Ralgapb,
Pdk2, Marchf3, Maneal, Oxsr1, Zfp853, Mfsd12, Dph7, Psip1, Mlxipl, Lefty1, Ankrd52, Ubl3, Rbm12b2, Ndufa12, Tmem120a, Rictor, Kif2a, Lypd4, Rad51d, Josd1, Lsm14a, Npw, Zmym4, Snapc5, Tmem138,
Camk2n1, Mtmr3, Cep85, Cthrc1, Ndfip2, Prdx1, Gm27021, Dusp28, Homez, Drc11, Gtf3c1, Golm1, Rpl38, Brme1, Lyset, Mapk8ip3, Nsrp1, Ctsb, Upf3a, Sftpb, Slc25a27, Luc7l3, Nfkbia, Cdc42bpg, Tspan5,
Trim24, Tram1, Plgrkt, Thrb, Atrn, Fan1, Ro60, Csgalnact1, Rhoa, Ctc1, Agrp, 4930447C04Rik, Zfp24, Vrk2, Cct8, Samtor, Vps26b, Zfp668, P2ry1, Asb1, Hacd2, Vipr2, Vma12, Gm20458, Zgpat,
Nip7, Ptpn18, Jkamp, Pbk, Donson, 2010315B03Rik, Larp4, Prdx5, Slc1a6, F2r, Kifc3, Fer1l5, Lcp1, Apod, Sec24a, Cdc42ep4, Dhx30, Cdc73, Rps27, Stag1, Brd1, Rraga, Tab3, Atxn7l1, Ssh3,
Insr, Cbr3, Mosmo, Brix1, Six5, Pprc1, Egln1, St8sia3, Accsl, Kdm6a, Galnt3, Abcd1, Tnni2, Ccdc174, Supt5, Pola2, Itga5, Sh3pxd2b, Plpp7, Uevld, Cept1, Pak3, Slc7a6, Tagap1, Cyb5r1,
Styx, Zfp12, Pou6f1, Card9, Hnrnpdl, Plekhh3, Abca5, Sdhb, Tspyl5, Poc1a, N4bp2l1, Otop2, Tmem87a, Igdcc3, Klhl17, Cplane1, Ercc5, Zfp384, Ddn, Usb1, Acadl, Sharpin, Hecw2, Ankrd13b, Tns3,
Fam98a, Ak8, Gstt2, Rxra, Rbm3, Cers1, Myrf, Rab1a, Ythdf3, Arcn1, Rnf19b, Slc72a1, Aff4, Lins1, Szrd1, Pcdha5, Herc3, Ube2e2, Fasn, Rhog, Hectd1, Plek2, Ppp1r37, Rc3h2, Cbll1,
Ffar2, Grb7, Kras, Sf3b2, Nudt1, Pdgfrl, Als2, Cdc45, Meltf, Pskh1, Trim26, Frg1, Megf9, Pacsin3, Cenpv, Mrpl21, Tac1, Pomt2, E4f1, Sdha, Ppdpf, Egr2, Cntnap5a, Sh2b2, L3mbtl2,
Dnajc5, Anapc4, Angpt4, Nudcd2, Asphd2, Irx6, Tgfa, Mon1b, Nfrkb, Ano8, Mrpl15, Kifc1, Slc30a3, Pik3r3, Adam19, Nme4, Trub2, Sfxn4, Adamts20, Sec61b, Dlc1, Tmod3, Tcp11l1, Rpl7, Usp47,
Zfp990, Patz1, Sema4g, Hnrnpa1, Rasip1, Gcdh, Rcc1l, Use1, Taf15, Npas4, Ccdc163, Gsx1, Erbin, Atp6v1f, Cfap119, Mrpl50, Hspbp1, Ccdc167, Ticrr, Tnks2, Fzr1, Esrp2, H2az1, Tmem147, Epb41l3,
Podn, Lancl1, Snhg16, Tigd3, Nmu, Timm23, Hdgfl1, Pclo, Ccdc12, Slc9a2, Chrne, Gabrb3, Ank, Mcoln2, Fosl1, Yif1a, Usp34, Sco2, Agfg1, Mybl2, Psma1, Furin, Myo1h, Eda, Tdp2,
Pdrg1, Paxip1, Ift122, Musk, Ctdp1, Rrp9, Ndel1, Minpp1, Arhgdia, Tgfb2, Oser1, Prpf3, Edem3, Pitpna, Xrn1, Rab4b, Fgfr1, Lrfn5, Ccdc122, Zfp513, Gnao1, Rreb1, Gm20390, Ssx2ip, Zc3h12b,
Dek, Wwox, Ocel1, Map3k8, Slit1, Exosc7, Ubxn10, Syp, Armc8, Krt222, Zgrf1, Cit, R3hdm1, Coa4, Cr2, Mbd5, Acp6, Tekt2, Tsr1, Serf1, Gpat4, Lrrfip2, Cyb5rl, Prkd1, Rasef,
Usp15, Ralgps1, Necab2, Xab2, Rassf8, Nckap1, Pih1d1, Mmaa, Podxl, Cpsf3, Pars2, Gpalpp1, Hmgcs1, Nod1, Prss47, Uba7, Igsf8, Hdhd3, C1ql1, Myl12b, Amz2, Pde10a, Npy2r, Mvb12a, Hap1,
Ube2g2, Usp21, Tle3, Fbxo33, Lgals8, Col8a2, Prmt9, Hook3, Ppan, Mypop, Sertad2, N4bp2l2, Heatr6, Prokr1, Tnfrsf12a, Mpzl1, Rundc3a, Zhx3, Cap1, Mettl25b, Chd9, Adnp2, Mettl5, Mecp2, Hoxd10,
Osr1, Lgr4, Abr, Fxr2, Wbp4, Zbed3, Pcna, Cdk14, Dda1, Hspa9, Ube2e3, Rad1, Col5a1, Idh1, Siral2, Mtfp1, Hipk4, Kcnh8, Actr6, Srsf6, Kansl1l, Paxx, Cpne4, Lrrc14, Rab6a,
Cdkn2d, Gm6658, Med28, Slc49a3, Efcab14, Zfp532, Hspa4l, Ppp1r9b, Gamt, Polr3e, Man1a2, Mef2d, Epm2a, Mtg1, Prex1, Rnf212, Nup205, Kcnh1, Mapk8ip2, Fam193a, Map2k7, Cd276, Arvcf, Pnpla6, Rgs20,
Espl1, Gm42878, Npc1, Foxd2, Pcgf5, Pomp, Hmg20a, Trpa1, Gpr153, Ggn, Galnt6, Aqp7, Atg2b, Rtcb, Drc1, Pde4d, Aldh5a1, Arhgef19, Focad, Clec4g, Ngdn, Ncf2, Adamtsl5, Nudt6, Cfap221,
Qtman, Rps17, U2surp, Sack1c, Prima1, Dis3, Nrxn1, Surf1, Wasf2, Plk1, Eif3i, Thap2, Aatk, Cep192, Gm9925, Riox1, Mrps5, Kirrel2, Nubp1, Atf5, Mdm4, Pfdn2, Ulk2, Stk25, Mtus1,
Ppfibp1, Iqgap2, Chtop, Tmem115, Lrriq3, Ppp5c, Anxa2, Calcr, Fa2h, Jak3, Pold3, Ypel2, Ypel1, Dcaf13, Bmp8a, Ror2, Abhd16a, Mgat5b, Rnf169, Nsun4, Sult2a8, Fdx2, Epm2aip1, Mrpl37, Cutc,
Cfap251, Qsox1, Abtb1, Ppa1, Ap3b1, Slc61a1, Llgl2, Tcte2, Sarm1, Ap3s2, Morc4, Ppt2, Psma8, Clint1, Hspd1, Rtkn, Sox10, Ms4a15, Dok7, Nadsyn1, Bacc1, Gm14190, Sfxn5, Yaf2, Cdk5rap3,
Katnip, Unk, Trpm8, Nol7, Dut, Raver1, Ccdc17, Syvn1, Tulp4, Atxn2, Garem1, Gtf2h1, Bcl11a, Fam227a, Ebag9, Inpp5j, Stk31, Pex5, Zmym1, Glra2, Krt79, Acsl6, Polr3a, Snai2, Lrrc7,
Srebf2, Pabpc1, Dhx34, Ppt1, Pcid2, Arl1, Eif4e, Lrrc78, Gnb4, Coa6, Zhx2, Ccdc148, Prdm14, Th, Dusp7, Tgs1, Rpl4, Stra8, Ccnk, Apba3, Cast, Ccna2, Wdr18, Spag1, Rxrb,
Gjb2, Jrk, H2-Q6, Usf3, Ccpg1, Siah1b, Gcat, Gorab, Ext2, Msmo1, Jcad, Ccdc66, Slc4a4, Prss41, Eif2a, Terf2, Elf1, Slc67a1, Nus1, Glrx2, Tinf2, Uvssa, Gm20538, Slc38a12, Stx12,
Prelid2, Nek6, Abl1, Il3ra, Polr3h, Mtnd6, Acvr1, Dnmbp, Taf1c, Mzt2, Rufy3, Kcnq1, Med16, Slc68a1, Plppr4, Xrcc6, Capn15, Mpdz, Rnf103, Fbxo34, Ppic, Trim59, Sun2, Mlf2, Vopp1,
Brd8, Pknox2, Bag2, Dph6, Slc33a1, Set, Gys1, Kdm7a, Cdk11b, Metrnl, Pkp3, Zscan12, Cdh7, Nexmif, Nsun2, Foxo1, Tnrc6b, Rgcc, Slpi, Dnlz, Kif3c, Brap, Serp1, Mtnd1, Dcaf10,
Usp3, Slc29a3, Smad3, Pan3, Gnai3, Pfn2, Abhd17c, Kif3b, Exosc2, Stmn1, Kiaa1522, Ano6, Snrnp25, Cd164l2, Fbxl6, Gstp1, Trappc2l, Krt78, Snap91, Pcmt1, 2310022A10Rik, Prdx3, Smg1, Gm20715, Zer1,
Samd4, Wnt5a, Pxmp4, Pias3, Stmn4, Fam171a1, Polr1h, Trmo, Rnf183, Fam117a, Commd1, Gca, Dbf4, Gatm, Ptf1a, Fgf1, Drap1, Bcor, Gm29427, Arhgef11, Eeig1, Gm21974, D17H6S53E, Akirin2, Parp3,
Zkscan5, Snai1, Vars1, Bcas1, Sri, Dnajb6, Ctrb1, Gtf2a1, Sf3b6, Rnpep, Map3k11, Asap2, Podxl2, Entpd5, Ubxn1, Ccdc93, Rad23b, Etv4, Sub1, Grm3, Plxnb2, Foxk1, Phf13, Mapkapk3, Gmeb2,
Bdp1, Ubl5, Eif4e2, Zfp865, Rpl18, Mfn1, Pdcd2, Mef2c, Sec13, Samd15, Eif2s3y, Nudt12, Gng7, Efcab11, Rai2, Mapk1ip1, Ilkap, Slc38a6, Psmd7, Slc22a15, Hsd17b14, Adm, Scube3, Cdc42ep1, Rmi1,
Wipi2, Nadk2, Gucy2d, Hnrnpu, Sprn, Sulf2, Dctn1, Eif4g3, Celf5, Ap3m1, Chmp2b, Pdha1, Zfp592, AA474408, Sirt3, Rhebl1, Ap2s1, Cstf2, Selenoh, Skil, Arrdc1, Zranb2, Mocs1, Itpk1, Epg5,
Phf21a, Neil3, Nr4a1, Fgf11, Ptpn3, Shf, Lap3, Tango6, Slc44a5, Exosc5, Stk32c, Pde3b, 1810049J17Rik, Asb15, Frmpd1, Akap1, Shb, Wdr72, Mllt10, Dbi, Efl1, Deptor, Tuba8, Cnot4, Tdrd7,
Ksr1, Nol9, Spink2, Herc2, Kat6b, Nop2, Mrpl20, Cklf, Clspn, Map2k6, Ncoa5, Pcm1, Ndst1, Ankrd13c, Smarce1, Pdcd11, A930033H14Rik, Slc25a38, Tmem191, Evc, Crip2, Cpsf4, Urod, Mgat1, Cep350,
Zfpl1, Elp5, Glt28d2, Alyref2, Adarb1, Zng1, Tmem270, Celf1, Magi3, Rab27a, Esyt1, Phf5a, Crebl2, Mtnd5, Usp2, Aldh1l2, Rps16, Gns, Jph2, Ets2, Atp5f1c, Tial1, Akap7, Cenatac, Fkbp8,
Pcolce, Sfxn1, Gpatch11, Rad51ap1, Hapln2, Ecrg4, Adipor1, Mrps35, Pmepa1, Cenpm, Adam15, Luc7l, Heca, Kcnab2, Sft2d1, Kcnn2, Alox12b, Manba, Tspan33, Abi3, Faah, Mrm1, Ndufs8, Grip2, Slc38a7,
Abhd17a, Kcnk13, Dmrt2, Wdfy2, Hoxc10, Zswim6, Hpse, Scmh1, Prr14l, Plpp1, Coq2, Sacm1l, Terf1, Atp2c2, Msi2, Trdmt1, Zfp276, Tfip11, Pwwp2b, Atosa, Pop5, Tars3, Vldlr, Zfp26, Aldh7a1,
Znfx1, Fpgs, Mroh8, Dhrs3, Zfp944, Fam8a1, Synpo2l, Rflnb, Spry2, Ghr, Gpi1, Tlcd1, Pfn3, Oaz2, Eif1, Mettl6, Trex1, Senp6, Plekhh2, Prkcsh, Apbb3, Inhca, Gpr37, Gtf3a, Rmnd1,
Ptpdc1, Kat2b, Nfs1, Eefsec, Mvk, Sil1, Dvl1, Pcgf6, Commd6, Pmp22, C4b, Rbmxl2, Jak1, Maip1, Dsel, Nfib, Zbtb17, Asf1a, Gipr, Kctd17, Psmc3ip, Tlk2, Msh5, Rnf32, Commd1b,
Cachd1, Enho, Jak2, Cstad, Ctxn1, Sowahc, Rpl26, Rock2, Tlcd3a, Vegfc, Oprk1, Baiap3, Iffo2, Zfand1, Tmem198, Nfatc4, Gemin2, CN725425, Glce, Arid5a, Sh3glb2, Tmem170, Blm, Ano7, Arid1a,
Rdh5, Slc15a4, Kif21b, Atp6v0a4, Rbfa, Myef2, Rasa2, Hdgfl3, Smpd4, Cpt1a, Ube3b, Eya4, Tor1aip2, Zfp850, Crk, Fbxo32, Slc49a4, Map4k2, Nrtn, Srgap3, Dpcd, Gdap1l1, Etfdh, Nf1, Abhd15,
Copg2, Mllt1, Copb2, Dnajb14, Phf6, Mien1, Galns, Cpne3, Tmem222, Ppp1r1a, Nrxn2, Lratd2, Syn3, Npbwr1, Atp8b2, Csnk1g3, Zfp637, Pcp4l1, Bsg, Rita1, Ephb3, Rps21, Rab11fip5, Map3k3, Aftph,
Psmd6, Ikzf2, Rab37, Slc35f5, Brd10, Ap4m1, Thtpa, Rbpj, Rps5, Dlgap4, Trp53i13, Nupr2, Zbtb34, Tmem109, Tfap2b, Trrap, Yeats4, Fubp1, Nup37, Cmas, Hhat, Zc2hc1c, Abca14, Alpl, Slc25a16,
Tmem179, Dpysl2, Mapre1, Dnajc27, Rnf135, Romo1, Gtf2ird2, Ophn1, Crb3, Ppp3ca, Zcrb1, Unc119, Ints12, Adora2a, Katna1, B3galnt1, Abcf1, Fbxo31, Cep170b, Lyar, Dram1, 1700020L13Rik, Ptger3, Rev1, Mrps25,
Capn12, Zbtb6, Tmem214, Top6bl, Mef2a, Rbl2, Rexo5, Hlx, Rps9, Parvb, Selenot, Gabrg3, Yipf2, Tead2, Gss, Gng8, Nup133, Ppargc1b, Rcc1, Rab32, Meiosin, Nradd, Prmt3, Anapc11, Ddb2,
Lamtor3, Ppef2, Mindy3, Cndp2, Ppp1r14b, Cep126, Cbx5, Gprin3, Snrpb2, Il15ra, Arhgef39, Cdc37, Hsd11b2, Tmem201, Ccdc40, Kcna1, Nhlrc3, Srsf7, Rnf170, Inpp5f, Ccne2, Tmco1, Dazap2, Ppp1r35, Fam221b,
Rnf24, Gatad2b, Nagk, Spg11, Iba57, Ntm, Mcf2, Patl2, Mrap2, Tlcd2, Npm1, Mtx1, Rps27a, Slc18a3, Acy1, Pdxdc1, Mov10, Gas2l1, Prrg2, Eloc, Bivm, Lama1, Slc66a1, Ppil1, Fndc3b,
Eef1a1, Tprkb, Stbd1, Fn3krp, Prss44, Hdac5, Arfgef2, Lmnb1, Hif1an, Mrpl40, Alas1, Cbx7, Nrg4, Lancl2, Snrnp48, Ctnna1, Ddias, Nop53, Rab3il1, Llgl1, Ttc14, Sh3rf1, Fut9, Jarid2, Haus7
